Organism: Homo sapiens
Source: Harmonizome dataset Sanger Dependency Map Cancer Cell Line Proteomics
Set type: cell line
Association: gene-cell line associations by differential expression of genes across cell lines
Measurement: protein expression by mass spectrometry

Higher abundance (99):
- AARS2 (alanyl-tRNA synthetase 2, mitochondrial)
- ACADL (acyl-CoA dehydrogenase long chain)
- ACTN2 (actinin alpha 2)
- AFAP1 (actin filament associated protein 1)
- AHCYL1 (adenosylhomocysteinase like 1)
- AP2A1 (adaptor related protein complex 2 subunit alpha 1)
- AP2B1 (adaptor related protein complex 2 subunit beta 1)
- AP3S1 (adaptor related protein complex 3 subunit sigma 1)
- ARHGEF2 (Rho/Rac guanine nucleotide exchange factor 2)
- ARIH2 (ariadne RBR E3 ubiquitin protein ligase 2)
- ASNS (asparagine synthetase (glutamine-hydrolyzing))
- ATF7IP (activating transcription factor 7 interacting protein)
- BST2 (bone marrow stromal cell antigen 2)
- CANX (calnexin)
- CD81 (CD81 molecule)
- CDK13 (cyclin dependent kinase 13)
- CHLSN (cholesin)
- CHST14 (carbohydrate sulfotransferase 14)
- CKAP4 (cytoskeleton associated protein 4)
- COL6A3 (collagen type VI alpha 3 chain)
- COLEC12 (collectin subfamily member 12)
- CYP24A1 (cytochrome P450 family 24 subfamily A member 1)
- DAGLB (diacylglycerol lipase beta)
- DIS3L2 (DIS3 like 3'-5' exoribonuclease 2)
- DNPEP (aspartyl aminopeptidase)
- EPN1 (epsin 1)
- ERBB2 (erb-b2 receptor tyrosine kinase 2)
- ESRP1 (epithelial splicing regulatory protein 1)
- EXT2 (exostosin glycosyltransferase 2)
- FADS2 (fatty acid desaturase 2)
- FAM20C (FAM20C golgi associated secretory pathway kinase)
- FBXL19 (F-box and leucine rich repeat protein 19)
- FNDC3B (fibronectin type III domain containing 3B)
- FOXK1 (forkhead box K1)
- FTL (ferritin light chain)
- G6PD (glucose-6-phosphate dehydrogenase)
- GAA (alpha glucosidase)
- GLG1 (golgi glycoprotein 1)
- GRK6 (G protein-coupled receptor kinase 6)
- HIBADH (3-hydroxyisobutyrate dehydrogenase)
- HLA-G (major histocompatibility complex, class I, G)
- HNRNPAB (heterogeneous nuclear ribonucleoprotein A/B)
- IDUA (alpha-L-iduronidase)
- IFT22 (intraflagellar transport 22)
- ISOC2 (isochorismatase domain containing 2)
- KATNAL2 (katanin catalytic subunit A1 like 2)
- KIF14 (kinesin family member 14)
- LIMS1 (LIM zinc finger domain containing 1)
- LMAN1 (lectin, mannose binding 1)
- LMAN2 (lectin, mannose binding 2)
- LNPEP (leucyl and cystinyl aminopeptidase)
- LOC101928236 (uncharacterized LOC101928236)
- LONP1 (lon peptidase 1, mitochondrial)
- LRPAP1 (LDL receptor related protein associated protein 1)
- LRRK1 (leucine rich repeat kinase 1)
- MAP1A (microtubule associated protein 1A)
- MBOAT7 (membrane bound acylglycerophosphatidylinositol O-acyltransferase MBOAT7)
- MORC3 (MORC family CW-type zinc finger 3)
- MRC2 (mannose receptor C-type 2)
- NEFL (neurofilament light chain)
- NUDCD3 (NudC domain containing 3)
- P3H1 (prolyl 3-hydroxylase 1)
- PALLD (palladin, cytoskeletal associated protein)
- PAXIP1 (PAX interacting protein 1)
- PCK2 (phosphoenolpyruvate carboxykinase 2, mitochondrial)
- PDLIM4 (PDZ and LIM domain 4)
- PDLIM7 (PDZ and LIM domain 7)
- PLOD2 (procollagen-lysine,2-oxoglutarate 5-dioxygenase 2)
- PPP1R12A (protein phosphatase 1 regulatory subunit 12A)
- PSAT1 (phosphoserine aminotransferase 1)
- PTGR1 (prostaglandin reductase 1)
- PURB (purine rich element binding protein B)
- RGS22 (regulator of G protein signaling 22)
- RPL37A (ribosomal protein L37a)
- SDF4 (stromal cell derived factor 4)
- SEC61B (SEC61 translocon subunit beta)
- SERPINH1 (serpin family H member 1)
- SIPA1L1 (signal induced proliferation associated 1 like 1)
- SIRT2 (sirtuin 2)
- SIX4 (SIX homeobox 4)
- SLC1A5 (solute carrier family 1 member 5)
- SLFN5 (schlafen family member 5)
- SNU13 (small nuclear ribonucleoprotein 13)
- SP100 (SP100 nuclear body protein)
- TEX10 (testis expressed 10)
- TGFBI (transforming growth factor beta induced)
- TNC (tenascin C)
- TNS3 (tensin 3)
- TPM2 (tropomyosin 2)
- TPM4 (tropomyosin 4)
- TRIM25 (tripartite motif containing 25)
- TXNRD1 (thioredoxin reductase 1)
- USP42 (ubiquitin specific peptidase 42)
- VASN (vasorin)
- VCP (valosin containing protein)
- WDR11 (WD repeat domain 11)
- ZFC3H1 (zinc finger C3H1-type containing)
- ZNF609 (zinc finger protein 609)
- ZNF787 (zinc finger protein 787)

Lower abundance (98):
- FOCAD (focadhesin)
- ACADM (acyl-CoA dehydrogenase medium chain)
- MAFA (MAF bZIP transcription factor A)
- TAF8 (TATA-box binding protein associated factor 8)
- GJA1 (gap junction protein alpha 1)
- GPD1L (glycerol-3-phosphate dehydrogenase 1 like)
- CEP104 (centrosomal protein 104)
- RPS6KA1 (ribosomal protein S6 kinase A1)
- NOTCH1 (notch receptor 1)
- MON2 (MON2 regulator of endosome-to-Golgi trafficking)
- SHPK (sedoheptulokinase)
- HAUS3 (HAUS augmin like complex subunit 3)
- EIF2B1 (eukaryotic translation initiation factor 2B subunit alpha)
- RABEPK (Rab9 effector protein with kelch motifs)
- HLA-DRB1 (major histocompatibility complex, class II, DR beta 1)
- RNPC3 (RNA binding region (RNP1, RRM) containing 3)
- NFKBIE (NFKB inhibitor epsilon)
- RRP36 (ribosomal RNA processing 36)
- LMCD1 (LIM and cysteine rich domains 1)
- IGFBP6 (insulin like growth factor binding protein 6)
- TTC5 (tetratricopeptide repeat domain 5)
- CMSS1 (cms1 ribosomal small subunit homolog)
- PER3 (period circadian regulator 3)
- ARID5B (AT-rich interaction domain 5B)
- ZNF281 (zinc finger protein 281)
- RAD21 (RAD21 cohesin complex component)
- PRMT6 (protein arginine methyltransferase 6)
- HEATR3 (HEAT repeat containing 3)
- CNOT4 (CCR4-NOT transcription complex subunit 4)
- CCNH (cyclin H)
- PCBD1 (pterin-4 alpha-carbinolamine dehydratase 1)
- RNASET2 (ribonuclease T2)
- GABARAPL2 (GABA type A receptor associated protein like 2)
- KMT2C (lysine methyltransferase 2C)
- C15orf62 (chromosome 15 open reading frame 62)
- NDUFAF7 (NADH:ubiquinone oxidoreductase complex assembly factor 7)
- QRICH1 (glutamine rich 1)
- F3 (coagulation factor III, tissue factor)
- SUOX (sulfite oxidase)
- INTS2 (integrator complex subunit 2)
- EPS8L2 (EPS8 signaling adaptor L2)
- WIPF2 (WAS/WASL interacting protein family member 2)
- EXD2 (exonuclease 3'-5' domain containing 2)
- MTPAP (mitochondrial poly(A) polymerase)
- GHDC (GH3 domain containing)
- GCA (grancalcin)
- MICU1 (mitochondrial calcium uptake 1)
- IBA57 (iron-sulfur cluster assembly factor IBA57)
- CCDC117 (coiled-coil domain containing 117)
- CCDC12 (coiled-coil domain containing 12)
- CAP2 (cyclase associated actin cytoskeleton regulatory protein 2)
- PELP1 (proline, glutamate and leucine rich protein 1)
- TBC1D10B (TBC1 domain family member 10B)
- RNGTT (RNA guanylyltransferase and 5'-phosphatase)
- DGCR8 (DGCR8 microprocessor complex subunit)
- NOAZFP (nucleolar atypical zinc finger)
- SMC3 (structural maintenance of chromosomes 3)
- KATNA1 (katanin catalytic subunit A1)
- TSR3 (TSR3 ribosome maturation factor)
- NSMCE4A (NSE4A component of SMC5/6 complex)
- MFGE8 (milk fat globule EGF and factor V/VIII domain containing)
- MRPS10 (mitochondrial ribosomal protein S10)
- SERPINB4 (serpin family B member 4)
- MUC3A (mucin 3A, cell surface associated)
- OXLD1 (oxidoreductase like domain containing 1)
- FLG (filaggrin)
- ELF1 (E74 like ETS transcription factor 1)
- BPTF (bromodomain PHD finger transcription factor)
- ALDH3B1 (aldehyde dehydrogenase 3 family member B1)
- PNKD (PNKD metallo-beta-lactamase domain containing)
- LDAF1 (lipid droplet assembly factor 1)
- FGFRL1 (fibroblast growth factor receptor like 1)
- RABGAP1L (RAB GTPase activating protein 1 like)
- CNNM4 (cyclin and CBS domain divalent metal cation transport mediator 4)
- HAUS1 (HAUS augmin like complex subunit 1)
- VAMP2 (vesicle associated membrane protein 2)
- ANAPC16 (anaphase promoting complex subunit 16)
- DDHD2 (DDHD domain containing 2)
- POP7 (POP7 ribonuclease P/MRP subunit)
- FBXL20 (F-box and leucine rich repeat protein 20)
- RPF1 (ribosome production factor 1 homolog)
- COL8A1 (collagen type VIII alpha 1 chain)
- RAB5A (RAB5A, member RAS oncogene family)
- MAP2K4 (mitogen-activated protein kinase kinase 4)
- ECM1 (extracellular matrix protein 1)
- BDH2 (3-hydroxybutyrate dehydrogenase 2)
- NGRN (neugrin, neurite outgrowth associated)
- NUP210 (nucleoporin 210)
- L1RE1
- HSDL1 (hydroxysteroid dehydrogenase like 1)
- ATXN3 (ataxin 3)
- BCAS3 (BCAS3 microtubule associated cell migration factor)
- MPDU1 (mannose-P-dolichol utilization defect 1)
- CTSS (cathepsin S)
- MMAA (metabolism of cobalamin associated A)
- SBNO1 (strawberry notch homolog 1)
- PYGL (glycogen phosphorylase L)
- SMC1A (structural maintenance of chromosomes 1A)

Set: H4
Link: https://cellmodelpassports.sanger.ac.uk/passports/SIDM00852
